Disease: Mesothelial Neoplasms
Species: Rattus norvegicus
Database: Rat Genome Database disease ontology annotations
Description: Neoplasms composed of tissue of the mesothelium, the layer of flat cells, derived from the mesoderm, which lines the body cavity of the embryo. In the adult it forms the simple squamous epithelium which covers all true serous membranes (peritoneum, pericardium, pleura). The concept does not refer to neoplasms located in these organs. (From Dorland, 27th ed)
Identifier: DOID:9002899
Synonyms: Mesothelial Neoplasm
Parent terms: is a Glandular and Epithelial Neoplasms
Child terms with annotated genes: Mesothelioma (372)
Further genes annotated only to more specific terms: 371
Evidence codes: ISO sequence orthology

Genes annotated directly (1):
- Msln (mesothelin): ISO from CTD PMID:20371980
